Organism: Schizosaccharomyces pombe
Source: PomBase single-locus phenotype annotations

Genes whose perturbation gives this phenotype (1):
- cut7 (kinesin-5 family plus-end directed microtubule motor, bimC subfamily Cut7): cut7-446 (amino_acid_mutation, Not assayed or wild type, microscopy) PMID:8898367

Further genes annotated to more specific terms (74):
- acr1 (RNA polymerase I upstream activation factor complex subunit Acr1)
- act1 (actin)
- alp14 (microtubule polymerase alp14)
- alp7 (kinetochore-associated protein Alp7)
- ani1 (FKBP-type peptidyl-prolyl cis-trans isomerase)
- ase1 (antiparallel microtubule cross-linking factor Ase1)
- asp1 (inositol hexakisphosphate kinase/inositol pyrophosphate synthase)
- atb2 (tubulin alpha 2)
- atg7 (activating enzyme Atg7p)
- bir1 (survivin Bir1)
- bqt1 (bouquet formation protein Bqt1)
- bqt2 (bouquet formation protein Bqt2)
- cbf11 (DNA-binding transcription factor, CBF1/Su(H)/LAG-1 family Cbf11)
- cdc20 (DNA polymerase epsilon catalytic subunit Cdc20)
- cdc48 (AAA family ATPase CDC48)
- clp1 (Cdc14 family protein phosphatase Clp1)
- csi2 (protein Csi2)
- cut11 (spindle pole body docking protein Cut11)
- cut12 (protein Cut12)
- dad2 (DASH complex subunit Dad2)
- dam1 (DASH complex subunit Dam1)
- dcn1 (neddylation protein Dcn1)
- dis1 (TOG/XMAP215 microtubule plus end tracking polymerase Dis1)
- dis3 (3'-5' exoribonuclease subunit Dis3)
- dsk2 (ubiquitin domain-containing protein Dsk2)
- fbh1 (DNA helicase I, ubiquitin ligase F-box adaptor Fbh1)
- fin1 (NIMA-like serine/threonine protein kinase Fin1)
- gtb1 (gamma-tubulin)
- imp1 (importin alpha family nuclear import signal receptor adaptor Imp1)
- int6 (translation initiation factor)
- klp2 (kinesin-14 family minus-end directed microtubule motor Klp2)
- klp5 (kinesin-8 family plus-end directed microtubule motor Klp5)
- klp6 (kinesin-8 family plus-end directed microtubule motor Klp6)
- klp8 (kinesin-like protein Klp8)
- klp9 (kinesin-6 family microtubule motor protein Klp9)
- kms2 (protein Kms2)
- mad2 (mitotic spindle checkpoint protein Mad2)
- mal2 (kinetochore protein mal2)
- mal3 (microtubule-binding protein Mal3)
- mis12 (MIS12/MIND complex Mis12)
- mis4 (adherin Mis4)
- mis6 (centromere connector protein mis6)
- moe1 (translation initiation factor eIF3d)
- mra1 (18S rRNA pseudouridine methyltransferase Mra1)
- msd1 (microtubule-anchoring factor Msd1)
- mto1 (gamma tubulin complex linker Mto1)
- mzt1 (putative mitotic spindle organizing protein Mzt1)
- nuc2 (anaphase-promoting complex TPR lobe subcomplex subunit Apc3)
- pcp1 (gamma tubulin complex linker, pericentrin/kendrin Pcp1)
- pcr1 (DNA-binding transcription factor Pcr1)
- pim1 (RCC1 family Ran GEF)
- pkl1 (kinesin-14 family minus-end directed microtubule motor Pkl1)
- ppa2 (serine/threonine protein phosphatase PP2A catalytic subunit Ppa2)
- ptp4 (phosphatidate cytidylyltransferase Ptp4)
- raf1 (CLRC ubiquitin ligase complex WD repeat subunit Raf1/Dos1)
- raf2 (CLRC ubiquitin ligase complex subunit Raf2)
- rdh54 (ATP-dependent DNA translocase Rdh54)
- rng2 (IQ motif containing GTPase activating protein)
- sad1 (protein Sad1)
- scn1 (tRNA-Ala)
- shk1 (PAK-like kinase Shk1)
- sim3 (CENP-A chaperone, NASP family, Sim3)
- sim4 (kinetochore protein sim4)
- skb15 (p21-activated protein kinase inhibitor Skb15)
- skp1 (SCF ubiquitin ligase complex subunit Skp1)
- spc7 (outer kinetochore KNL network protein, KNL-1 family member, blinkin, Spc7)
- spo4 (serine/threonine protein kinase (DDK family) Spo4)
- spo5 (meiotic RNA-binding protein 1)
- spo6 (Spo4-Spo6 kinase complex regulatory subunit Spo6)
- SPOM_SPBC887.17 (transmembrane transporter)
- swi6 (heterochromatin (HP1) family chromodomain protein Swi6)
- ubp16 (ubiquitin hydrolase Ubp16)
- ucp3 (GTPase-activating protein Ucp3)
- wee1 (protein kinase Wee1)

Phenotype: abnormal spindle morphology
A physical cellular phenotype in which the size, shape, or structure of the mitotic or meiotic spindle is abnormal.
Identifier: FYPO:0003607
Parent terms: is a abnormal spindle
Child terms with annotated genes: short spindle (23); long spindle (37); bent mitotic spindle (15); thin mitotic spindle midzone (4); fragmented spindle during meiosis II (1); abnormal spindle morphology during meiosis I (3); curved mitotic spindle during anaphase B (3); multipolar spindle (8); mitotic spindle microtubules detached from spindle pole body (1); thick mitotic spindle during mitotic metaphase (2); bent spindle during meiosis I (2); monopolar spindle during meiosis II (1)
